Pseudocnus echinatus: curated Gene Ontology annotations
Source: UniProt-GOA
Evidence codes: IDA direct assay

extracellular region (cellular component, GO:0005576)
- cel3 (Galactose/N-acetylgalactosamine-binding lectin CEL-III): located in, IDA PMID:10101284; located in, IDA PMID:10478454; located in, IDA PMID:11471734

N-acetylgalactosamine binding (molecular function, GO:0046871)
- cel3: enables, IDA PMID:7876091; enables, IDA PMID:8663224; enables, IDA PMID:9305736

calcium ion binding (molecular function, GO:0005509)
- cel3: enables, IDA PMID:15194688; enables, IDA PMID:17977832; enables, IDA PMID:24652284

fucose binding (molecular function, GO:0042806)
- cel3: enables, IDA PMID:9058193; enables, IDA PMID:9805377

galactose binding (molecular function, GO:0005534)
- cel3: enables, IDA PMID:17977832; enables, IDA PMID:24652284; enables, IDA PMID:9058193

lactose binding (molecular function, GO:0030395)
- cel3: enables, IDA PMID:7798179; enables, IDA PMID:7876091; enables, IDA PMID:8663224

magnesium ion binding (molecular function, GO:0000287)
- cel3: enables, IDA PMID:15194688; enables, IDA PMID:17977832; enables, IDA PMID:24652284

melibiose binding (molecular function, GO:1903777)
- cel3: enables, IDA PMID:9058193; enables, IDA PMID:9805377

antibacterial humoral response (biological process, GO:0019731)
- cel3: involved in, IDA PMID:14999010; involved in, IDA PMID:17965430

cell killing (biological process, GO:0001906)
- cel3: involved in, IDA PMID:10101284

defense response to Gram-negative bacterium (biological process, GO:0050829)
- cel3: involved in, IDA PMID:14999010

defense response to Gram-positive bacterium (biological process, GO:0050830)
- cel3: involved in, IDA PMID:14999010; involved in, IDA PMID:17965430

disruption of plasma membrane integrity in another organism (biological process, GO:0051673)
- cel3: involved in, IDA PMID:14999010

hemolysis in another organism (biological process, GO:0044179)
- cel3: involved in, IDA PMID:7798179; involved in, IDA PMID:10101284; involved in, IDA PMID:18159942

positive regulation of erythrocyte aggregation (biological process, GO:0034120)
- cel3: involved in, IDA PMID:9692203; involved in, IDA PMID:9805377; involved in, IDA PMID:9990124

protein homooligomerization (biological process, GO:0051260)
- cel3: involved in, IDA PMID:7876091; involved in, IDA PMID:8663224; involved in, IDA PMID:9305736
